Organism: Homo sapiens
Source: Rat Genome Database disease ontology annotations
Evidence codes: EXP inferred from experiment; IAGP association of genotype and phenotype; IDA direct assay; IEP expression pattern; ISS sequence or structural similarity

Genes annotated directly (53):
- SMARCA4 (SWI/SNF related BAF chromatin remodeling complex subunit ATPase 4): IAGP from ClinVar PMID:25741868
- GATA4 (GATA binding protein 4): EXP from CTD; IAGP from ClinVar; IAGP from OMIM; 5 more
- JAG1 (jagged canonical Notch ligand 1): EXP from CTD PMID:11152664; IAGP from OMIM; IAGP from ClinVar PMID:10220506; 8 more
- ANKRD11 (ankyrin repeat domain 11): IAGP from ClinVar PMID:25741868
- ZFPM2 (zinc finger protein, FOG family member 2): EXP from CTD; IAGP from OMIM; IAGP PMID:14517948; 3 more
- KIF1A (kinesin family member 1A): IAGP from ClinVar PMID:25741868
- ACTN2 (actinin alpha 2): IAGP from ClinVar PMID:20022194
- CFC1B (cryptic, EGF-CFC family member 1B): IDA PMID:24479926
- ZMYM2 (zinc finger MYM-type containing 2): IAGP from ClinVar PMID:25741868
- GDF1 (growth differentiation factor 1): EXP from CTD PMID:17924340
- KMT2D (lysine methyltransferase 2D): IAGP from ClinVar PMID:20711175
- NIPBL (NIPBL cohesin loading factor): IAGP from ClinVar PMID:15318302
- CAMK2A (calcium/calmodulin dependent protein kinase II alpha): IAGP from ClinVar PMID:25741868
- TPM1 (tropomyosin 1): IAGP from ClinVar PMID:28359939
- FOXC1 (forkhead box C1): EXP from CTD PMID:25093829
- FOXC2 (forkhead box C2): EXP from CTD PMID:25093829
- HIRA (histone cell cycle regulator): IAGP from ClinVar PMID:25741868; IEP PMID:27748330
- GATA5 (GATA binding protein 5): IAGP PMID:23289003
- APOB (apolipoprotein B): IAGP from ClinVar PMID:1431583
- KDM1A (lysine demethylase 1A): IAGP from ClinVar PMID:25741868
- NOTCH1 (notch receptor 1): IAGP from ClinVar PMID:19597493
- NKX2-5 (NK2 homeobox 5): EXP from CTD; IAGP from ClinVar; IAGP from OMIM; 10 more
- CHD7 (chromodomain helicase DNA binding protein 7): IAGP from ClinVar; IAGP from ClinVar PMID:16169932; IAGP from ClinVar PMID:25741868
- TBX1 (T-box transcription factor 1): EXP from CTD PMID:25093829; IAGP from OMIM; IAGP from ClinVar PMID:17576681; 3 more
- SALL1 (spalt like transcription factor 1): IAGP from ClinVar PMID:25741868
- MYBPC3 (myosin binding protein C3): IAGP from ClinVar PMID:19150014
- IRX4 (iroquois homeobox 4): IAGP from ClinVar PMID:25741868
- MTHFR (methylenetetrahydrofolate reductase): susceptibility, IAGP PMID:22868813
- FLT4 (fms related receptor tyrosine kinase 4): EXP from CTD PMID:28991257
- HEY2 (hes related family bHLH transcription factor with YRPW motif 2): IAGP from ClinVar PMID:25741868; ISS from MouseDO
- FLNC (filamin C): IAGP from ClinVar PMID:27908349
- FOXH1 (forkhead box H1): EXP from CTD PMID:25093829
- PTPN11 (protein tyrosine phosphatase non-receptor type 11): susceptibility, IAGP PMID:22503907
- FLNA (filamin A): IAGP from ClinVar PMID:28492532
- GJA5 (gap junction protein alpha 5): IAGP PMID:22199024; ISS from MouseDO
- EPHB4 (EPH receptor B4): IAGP from ClinVar PMID:19597493
- SLC39A14 (solute carrier family 39 member 14): IAGP from ClinVar PMID:25741868
- EP300 (EP300 lysine acetyltransferase): IAGP from ClinVar PMID:25741868
- MTHFD1 (methylenetetrahydrofolate dehydrogenase, cyclohydrolase and formyltetrahydrofolate synthetase 1): susceptibility, IAGP PMID:18767138
- PMS2 (PMS1 homolog 2, mismatch repair system component): IAGP from ClinVar PMID:21376568
- CRELD1 (CRELD disulfide isomerase 1): IAGP from ClinVar PMID:25741868
- HDAC2 (histone deacetylase 2): IAGP from ClinVar PMID:11302704
- ITSN1 (intersectin 1): IAGP from ClinVar PMID:32641753
- NRP1 (neuropilin 1): susceptibility, IAGP PMID:29432830
- KAT7 (lysine acetyltransferase 7): IAGP from ClinVar PMID:25741868
- HAND2 (heart and neural crest derivatives expressed 2): EXP from CTD PMID:25093829
- CTNNB1 (catenin beta 1): IAGP from ClinVar PMID:23033978
- GATA6 (GATA binding protein 6): EXP from CTD; IAGP from OMIM; IAGP from ClinVar PMID:25741868; 1 more
- GJA1 (gap junction protein alpha 1): IEP PMID:16010294
- MAP3K7 (mitogen-activated protein kinase kinase kinase 7): IAGP from ClinVar PMID:25741868
- ROBO1 (roundabout guidance receptor 1): IAGP from ClinVar PMID:25741868
- TBX20 (T-box transcription factor 20): IDA PMID:31138201; IEP PMID:18275040
- OVOL2 (ovo like zinc finger 2): IAGP from ClinVar PMID:25741868

Genes annotated directly: IAGP from ClinVar (9):
AMOTL1, BMP7, CHD8, KDR, MED13L, MT-CO1, MT-CO2, MT-CO3, TAF1

Genes annotated directly: ISS from MouseDO (9):
- DNAH5 (dynein axonemal heavy chain 5)
- INVS (inversin)
- FGF8 (fibroblast growth factor 8)
- BMP10 (bone morphogenetic protein 10)
- PHC1 (polyhomeotic homolog 1)
- MKS1 (MKS transition zone complex subunit 1)
- DOCK1 (dedicator of cytokinesis 1)
- CITED2 (Cbp/p300 interacting transactivator with ED-rich tail 2)
- NTF3 (neurotrophin 3)

Disease: tetralogy of Fallot
A combination of congenital heart defects consisting of four key features including VENTRICULAR SEPTAL DEFECTS; PULMONARY STENOSIS; RIGHT VENTRICULAR HYPERTROPHY; and a dextro-positioned AORTA. In this condition, blood from both ventricles (oxygen-rich and oxygen-poor) is pumped into the body often causing CYANOSIS.
Identifier: DOID:6419
Synonyms: Fallot's tetralogy; Fallot tetralogy; TOF; Ventricular septal defect with pulmonary stenosis or atresia, dextraposition of aorta, and hypertrophy of right ventricle
Parent terms: is a ventricular septal defect; is a pulmonary valve stenosis; is a Right Ventricular Hypertrophy; is a Overriding Aorta
Child terms with annotated genes: Congenital Heart Defects, Multiple Types, 7 (1)
